NMD3
Homo sapiens, miEAA, miRTarBase mature

microRNAs (7):
hsa-miR-423-5p, hsa-miR-193b-3p, hsa-miR-26b-5p, hsa-miR-484, hsa-miR-16-5p, hsa-miR-155-5p, hsa-miR-92a-3p
